GO term: verruculogen biosynthetic process
Species: Aspergillus nidulans FGSC A4
Database: Gene Ontology annotations
Description: The chemical reactions and pathways resulting in the formation of verruculogen.
Identifier: GO:1902181
Synonyms: verruculogen anabolism; verruculogen biosynthesis; verruculogen formation; verruculogen synthesis
Parent terms: is a diol biosynthetic process; is a indole alkaloid biosynthetic process; is a ether biosynthetic process
Aspect: biological process
Evidence codes: IEA electronic annotation

Genes annotated directly: involved in, IEA (5):
ANIA_07881, ANIA_07066, ANIA_09007, ANIA_00606, ANIA_08338
